Organism: Homo sapiens
Source: TransmiR v3, ChIP-seq

Level 1: binding at a predicted promoter (2):
hsa-mir-12136 hsa-mir-3143

Transcription factor: SET (SET nuclear proto-oncogene)
